decreased cellular gluconate level
Schizosaccharomyces pombe, PomBase single-locus phenotype annotations

A cell phenotype observed in the vegetative growth phase of the life cycle in which the amount of gluconate measured in a cell is lower than normal.

Identifier: FYPO:0006144
Synonyms: decreased cellular gluconate level during vegetative growth; reduced cellular gluconate level
Parent terms: is a decreased level of substance in cell during vegetative growth

Genes whose perturbation gives this phenotype (1):
- pka1 (cAMP-dependent protein kinase catalytic subunit Pka1): pka1delta (deletion, Substance quantification) PMID:8898110
